positive regulation of cell adhesion molecule production
Homo sapiens, miEAA, miRPathDB GO Biological process mature

microRNAs (1):
- hsa-miR-4517
